# ABT-751

Organism: Homo sapiens
Source: Probes & Drugs

Targets (16):
- TUBA1A (tubulin alpha 1a): biochemical pActivity 5.62; cellular pActivity 6.16
- TUBA1B (tubulin alpha 1b): biochemical pActivity 5.62; cellular pActivity 6.16
- TUBA1C (tubulin alpha 1c): biochemical pActivity 5.62; cellular pActivity 6.16
- TUBA3C (tubulin alpha 3c): biochemical pActivity 5.62; cellular pActivity 6.16
- TUBA3E (tubulin alpha 3e): biochemical pActivity 5.62; cellular pActivity 6.16
- TUBA4A (tubulin alpha 4a): biochemical pActivity 5.62; cellular pActivity 6.16
- TUBB (tubulin beta class I): biochemical pActivity 5.62; cellular pActivity 6.16
- TUBB1 (tubulin beta 1 class VI): biochemical pActivity 5.62; cellular pActivity 6.16
- TUBB2A (tubulin beta 2A class IIa): biochemical pActivity 5.62; cellular pActivity 6.16
- TUBB2B (tubulin beta 2B class IIb): biochemical pActivity 5.58
- TUBB3 (tubulin beta 3 class III): biochemical pActivity 5.62; cellular pActivity 6.16
- TUBB4A (tubulin beta 4A class IVa): biochemical pActivity 5.62; cellular pActivity 6.16
- TUBB4B (tubulin beta 4B class IVb): biochemical pActivity 5.62; cellular pActivity 6.16
- TUBB6 (tubulin beta 6 class V): biochemical pActivity 5.62; cellular pActivity 6.16
- TUBB8 (tubulin beta 8 class VIII): biochemical pActivity 5.62; cellular pActivity 6.16
- TUBB8B (tubulin beta 8B): inhibitor; drug target
